movement erratic
Caenorhabditis elegans, WormBase phenotype annotations

Animals exhibit a lack of consistency, regularity, or uniformity while traveling from one location to another.

Identifier: WBPhenotype:0000253
Parent terms: is a spastic locomotion

Genes whose perturbation gives this phenotype (1):
- hpa-1 (Receptor L-domain domain-containing protein): (allele) WBPaper00046137
